# regulation of myeloid cell apoptotic process

Organism: Homo sapiens
Source: miEAA, miRPathDB GO Biological process mature

microRNAs (19):
hsa-miR-125a-5p, hsa-miR-125b-5p, hsa-miR-126-3p, hsa-miR-133b, hsa-miR-146a-5p, hsa-miR-153-3p, hsa-miR-181a-5p, hsa-miR-181b-5p, hsa-miR-181c-5p, hsa-miR-184, hsa-miR-18a-5p, hsa-miR-200c-3p, hsa-miR-204-5p, hsa-miR-214-3p, hsa-miR-22-3p, hsa-miR-23b-3p, hsa-miR-34a-3p, hsa-miR-451a, hsa-miR-6826-5p
